Organism: Homo sapiens
Source: GeneSigDB
Tissue: Viral
Study organism: Human
Platform: Custom cDNA Array
Source paper: PMID 12429807, Table21

Genes (20):
AURKA, CD180, CD74, CDKN1A, CHI3L2, EPS15, GNAI3, HLA-DRA, IFIT1, IL15RA, IRF1, MX1, NFIL3, PTPN6, RB1, SOCS3, TEC, TNFRSF1B, TNFSF8, XPO1

Signature: Viral_Baran-Marszak02_21genes
Table 2. Increased expression (21 genes); Genbank Accession Number  Mean of EBV+/EBV- Ratio  and Name of the Genes Markedly Increased by EBV  Classified According to their Known Cellular Functions Genes listed are defined as markedly increased in EBV-converted BL cells (ie  for which the log transformed EBV+/EBV- ratio was higher than 0.7 for at least 2 of the 3 BL pairs and was higher than 0 for the third one)
